# high-density lipoprotein particle assembly (GO:0034380)

Organism: Homo sapiens
Source: miEAA, GO Annotations indirect mature

microRNAs (119):
hsa-miR-26b-5p, hsa-miR-520d-3p, hsa-miR-22-3p, hsa-miR-520c-3p, hsa-miR-33a-5p, hsa-miR-106a-5p, hsa-miR-196b-5p, hsa-miR-4786-5p, hsa-miR-4740-3p, hsa-miR-135a-5p, hsa-miR-26a-5p, hsa-miR-1913, hsa-miR-4478, hsa-miR-181d-3p, hsa-miR-1289, hsa-miR-920, hsa-miR-744-5p, hsa-miR-1305, hsa-miR-6724-5p, hsa-miR-365a-3p, hsa-miR-3135b, hsa-miR-20b-5p, hsa-miR-3202, hsa-miR-4747-5p, hsa-miR-6500-5p,
hsa-miR-106b-5p, hsa-miR-33b-3p, hsa-miR-4309, hsa-miR-627-3p, hsa-miR-7158-3p, hsa-miR-3158-5p, hsa-miR-548aw, hsa-miR-3179, hsa-miR-302a-3p, hsa-miR-766-3p, hsa-miR-548f-5p, hsa-miR-613, hsa-miR-4724-5p, hsa-miR-135b-5p, hsa-miR-5591-5p, hsa-miR-6722-5p, hsa-miR-6890-3p, hsa-miR-1908-5p, hsa-miR-5196-5p, hsa-miR-548aj-5p, hsa-miR-3120-3p, hsa-miR-373-3p, hsa-miR-296-5p, hsa-miR-4267, hsa-miR-513c-3p,
hsa-miR-5685, hsa-miR-6726-5p, hsa-miR-335-5p, hsa-miR-3606-3p, hsa-miR-4690-3p, hsa-miR-526b-3p, hsa-miR-520f-3p, hsa-miR-3663-3p, hsa-miR-33a-3p, hsa-miR-19a-3p, hsa-miR-331-3p, hsa-miR-3622b-3p, hsa-miR-5699-5p, hsa-miR-519d-3p, hsa-miR-3622a-3p, hsa-miR-548g-5p, hsa-miR-25-3p, hsa-miR-203a-3p, hsa-miR-4487, hsa-miR-20a-5p, hsa-miR-33b-5p, hsa-miR-128-3p, hsa-miR-636, hsa-miR-500b-3p, hsa-miR-1468-3p,
hsa-miR-324-3p, hsa-miR-302d-3p, hsa-miR-372-3p, hsa-miR-3692-3p, hsa-miR-4539, hsa-miR-19b-3p, hsa-miR-302e, hsa-miR-3189-5p, hsa-miR-924, hsa-miR-4633-3p, hsa-miR-4300, hsa-miR-520a-3p, hsa-miR-4294, hsa-miR-548x-5p, hsa-miR-23b-3p, hsa-miR-520e-3p, hsa-miR-2277-3p, hsa-miR-302c-3p, hsa-miR-431-5p, hsa-miR-4758-3p, hsa-miR-148a-5p, hsa-miR-4526, hsa-miR-199a-3p, hsa-miR-4313, hsa-miR-1304-3p,
hsa-miR-3198, hsa-miR-6874-5p, hsa-miR-6869-5p, hsa-miR-27b-3p, hsa-miR-513a-3p, hsa-miR-199a-5p, hsa-miR-558, hsa-miR-3929, hsa-miR-27a-3p, hsa-miR-3660, hsa-miR-302b-3p, hsa-miR-3184-3p, hsa-miR-3925-3p, hsa-miR-769-5p, hsa-miR-520b-3p, hsa-miR-6859-3p, hsa-miR-17-5p, hsa-miR-93-5p, hsa-miR-6773-5p
